Organism: Arabidopsis thaliana
Source: Gene Ontology annotations
Aspect: molecular function
Evidence codes: IEA electronic annotation

Genes annotated directly (2):
- AT3G06950: enables, IEA
- AT5G35400: enables, IEA

GO term: tRNA pseudouridine(38-40) synthase activity
Catalysis of the reaction: uridine(38/39/40) in tRNA = pseudouridine(38/39/40) in tRNA. Modifies uridine(38), uridine(39) and/or uridine(40) in tRNA.
Identifier: GO:0160147
Synonyms: PSUI activity; tRNA pseudouridylate synthase
Parent terms: is a tRNA pseudouridine synthase activity
